Organism: Homo sapiens
Source: Enrichr library Azimuth Cell Types 2021
Set type: marker genes of a cell type
Resource: https://azimuth.hubmapconsortium.org/

Genes (10):
SLC9A9, IPCEF1, RXFP1, FSTL4, MKX, RORB, CCK, SEMA3E, SPARCL1, RPRM

Gene set: RORB+ RPRM+ Layer 3-5 Glutamatergic Neuron CL0000679
